Curated Gene Ontology annotations of one organism
Evidence codes: EXP inferred from experiment; IC inferred by curator; IDA direct assay; IMP mutant phenotype; ISS sequence or structural similarity; NAS non-traceable author statement; ND no data; TAS traceable author statement

carbohydrate catabolic process (biological process, GO:0016052)
- aglC (Alpha-galactosidase C): involved in, IDA PMID:11358516
- mndA (Beta-mannosidase A): involved in, IDA PMID:11358516; involved in, IDA PMID:10553664

cell tip growth (biological process, GO:0009932)
- AnigIFM63604_004628 (RacA): acts upstream of or within, IMP PMID:21205013

cell wall macromolecule catabolic process (biological process, GO:0016998)
- faeB (Feruloyl esterase B): involved in, IDA PMID:11931668
- faeA (Feruloyl esterase A): involved in, IDA PMID:9406381

cellulose catabolic process (biological process, GO:0030245)
- faeA: involved in, IDA PMID:9406381

citrate transport (biological process, GO:0015746)
- cexA (Citrate exporter A): involved in, IDA PMID:31062025

establishment or maintenance of cell polarity (biological process, GO:0007163)
- AnigIFM63604_004628: acts upstream of or within, IMP PMID:21205013

export across plasma membrane (biological process, GO:0140115)
- cexA: involved in, IDA PMID:31062025

hyphal growth (biological process, GO:0030448)
- AnigIFM63604_004628: acts upstream of or within, IMP PMID:21205013

mannitol metabolic process (biological process, GO:0019594)
- mpdA (Mannitol-1-phosphate 5-dehydrogenase): involved in, IMP PMID:12912888

pectin catabolic process (biological process, GO:0045490)
- pgaD (Endopolygalacturonase D): involved in, ISS
- faeB: involved in, IDA PMID:11931668
- galA (Arabinogalactan endo-beta-1,4-galactanase A): involved in, IDA PMID:12383257
- plyA (Pectate lyase A): involved in, IDA PMID:11112543
- rhgB (Rhamnogalacturonase B): involved in, IDA PMID:9212401
- faeA: involved in, IDA PMID:9406381
- rhgA (Rhamnogalacturonase A): involved in, IDA PMID:9212401
- pelE (Probable pectin lyase E): involved in, ISS
- pelF (Probable pectin lyase F): involved in, ISS
- pelC (Probable pectin lyase C): involved in, ISS

polysaccharide metabolic process (biological process, GO:0005976)
- GLAA (Glucoamylase): acts upstream of or within, IMP PMID:2076554

positive regulation of actin filament polymerization (biological process, GO:0030838)
- AnigIFM63604_004628: acts upstream of or within, IMP PMID:21205013

protein folding (biological process, GO:0006457)
- tigA (Protein disulfide-isomerase tigA): acts upstream of or within, IDA PMID:16234854

response to heat (biological process, GO:0009408)
- mpdA: involved in, IMP PMID:12912888

response to oxidative stress (biological process, GO:0006979)
- mpdA: involved in, IMP PMID:12912888

response to unfolded protein (biological process, GO:0006986)
- bipA (Endoplasmic reticulum chaperone BiP): involved in, IDA PMID:9370263

secretion by cell (biological process, GO:0032940)
- bipA: involved in, NAS PMID:9370263

trehalose biosynthetic process (biological process, GO:0005992)
- tpsA (Alpha,alpha-trehalose-phosphate synthase [UDP-forming] 1): involved in, IMP PMID:9006911

xylan catabolic process (biological process, GO:0045493)
- xlnD (Exo-1,4-beta-xylosidase xlnD): involved in, IDA PMID:11722900
- faeB: involved in, IDA PMID:11931668
- XYN6 (Endo-1,4-beta-xylanase 6): involved in, IDA
- XYN5 (Endo-1,4-beta-xylanase 5): involved in, IDA
- faeA: involved in, IDA PMID:9406381
- XYN4 (Endo-1,4-beta-xylanase 4): involved in, IDA
- xlnC (Probable endo-1,4-beta-xylanase C): involved in, ISS
- xlnB (Endo-1,4-beta-xylanase B): involved in, IDA

ATP hydrolysis activity (molecular function, GO:0016887)
- bipA: enables, ISS

FAD binding (molecular function, GO:0071949)
- niaD (Nitrate reductase [NADPH]): enables, ISS

GTPase activity (molecular function, GO:0003924)
- srpA (Signal recognition particle subunit SRP54): enables, ISS

NAD binding (molecular function, GO:0051287)
- mpdA: enables, IDA PMID:7030216

NADPH-hemoprotein reductase activity (molecular function, GO:0003958)
- CYP505E5 (Self-sufficient cytochrome P450 monooxygenase CYP505E5): enables, EXP PMID:36607403
- cprA (NADPH--cytochrome P450 reductase): enables, EXP PMID:7646819; enables, EXP PMID:11594739

alpha,alpha-trehalose-phosphate synthase (UDP-forming) activity (molecular function, GO:0003825)
- tpsB (Alpha,alpha-trehalose-phosphate synthase [UDP-forming] 2): enables, ISS

alpha-1,4-glucosidase activity (molecular function, GO:0004558)
- aglA (Alpha-glucosidase): enables, IDA PMID:20369871

alpha-amylase activity (molecular function, GO:0004556)
- P56271 (Acid alpha-amylase): enables, EXP PMID:2207069

alpha-galactosidase activity (molecular function, GO:0004557)
- aglC: enables, IDA PMID:11358516

arabinogalactan endo-1,4-beta-galactosidase activity (molecular function, GO:0031218)
- galA: enables, IDA PMID:12383257

benzoate 4-monooxygenase activity (molecular function, GO:0018664)
- bphA (Benzoate 4-monooxygenase bphA): enables, IDA PMID:11594739

beta-D-glucose oxidase activity (molecular function, GO:0046562)
- gox (Glucose oxidase): enables, EXP PMID:15450808; enables, EXP PMID:36892276; enables, EXP PMID:2406261

beta-mannosidase activity (molecular function, GO:0004567)
- mndA: enables, IDA PMID:10553664; enables, IDA PMID:11358516

cellulose binding (molecular function, GO:0030248)
- faeA: enables, IDA PMID:9406381

chlorogenate hydrolase activity (molecular function, GO:0047745)
- chlE (Chlorogenic acid esterase): enables, EXP PMID:17630312

citrate transmembrane transporter activity (molecular function, GO:0015137)
- cexA: enables, IDA PMID:31062025

cyanide hydratase activity (molecular function, GO:0030196)
- A9QXE0 (Cyanide hydratase): enables, EXP PMID:17061133; enables, EXP PMID:23475593

electron transfer activity (molecular function, GO:0009055)
- cprA: enables, IDA PMID:7646819

endo-1,4-beta-xylanase activity (molecular function, GO:0031176)
- XYN6: enables, IDA
- XYN5: enables, IDA
- XYN4: enables, IDA
- xlnC: enables, ISS
- xlnB: enables, IDA

feruloyl esterase activity (molecular function, GO:0030600)
- faeB: enables, IDA PMID:11931668; enables, EXP PMID:8679110
- faeA: enables, IDA PMID:9406381

glucan 1,4-alpha-glucosidase activity (molecular function, GO:0004339)
- GLAA: enables, IMP PMID:2076554

glucokinase activity (molecular function, GO:0004340)
- glkA (Glucokinase): enables, EXP PMID:8856049

glucosamine kinase activity (molecular function, GO:0047931)
- glkA: enables, EXP PMID:8856049

glucose-6-phosphate dehydrogenase activity (molecular function, GO:0004345)
- gsdA (Glucose-6-phosphate 1-dehydrogenase): enables, ISS

hexokinase activity (molecular function, GO:0004396)
- glkA: enables, EXP PMID:8856049

histamine oxidase activity (molecular function, GO:0052598)
- AO-I (Copper amine oxidase 1): enables, ISS

inositol hexakisphosphate 3-phosphatase activity (molecular function, GO:0016158)
- phyA (Phytase A): enables, EXP PMID:8387447; enables, EXP PMID:9925555

mannitol-1-phosphate 5-dehydrogenase activity (molecular function, GO:0008926)
- mpdA: enables, IDA PMID:7030216

mannokinase activity (molecular function, GO:0019158)
- glkA: enables, EXP PMID:8856049

molybdenum ion binding (molecular function, GO:0030151)
- niaD: enables, ISS

oxidoreductase activity (molecular function, GO:0016491)
- cprA: enables, IDA PMID:11594739

oxidoreductase activity, acting on paired donors, with incorporation or reduction of molecular oxygen, reduced flavin or flavoprotein as one donor, and incorporation of one atom of oxygen (molecular function, GO:0016712)
- CYP505E5: enables, EXP PMID:36607403

pectate lyase activity (molecular function, GO:0030570)
- plyA: enables, IDA PMID:11112543

pectin lyase activity (molecular function, GO:0047490)
- pelE: enables, ISS
- pelF: enables, ISS
- pelC: enables, ISS

peptidyl-prolyl cis-trans isomerase activity (molecular function, GO:0003755)
- cypB (Peptidyl-prolyl cis-trans isomerase B): enables, IDA PMID:11810224

polygalacturonase activity (molecular function, GO:0004650)
- pgaD: enables, ISS
- pgaI (Endopolygalacturonase I): enables, TAS PMID:17427809

rhamnogalacturonan alpha-L-rhamnopyranosyl-(1->4)-alpha-D-galactopyranosyluronide lyase activity (molecular function, GO:0046576)
- rhgB: enables, IDA PMID:9212401
- rhgA: enables, IDA PMID:9212401

superoxide dismutase activity (molecular function, GO:0004784)
- sodC (Superoxide dismutase [Cu-Zn]): enables, EXP PMID:18395490

trehalose synthase activity (molecular function, GO:0102986)
- tpsA: enables, IMP PMID:9006911

cellular_component (cellular component, GO:0005575)
- aglC: is active in, ND

cytoplasm (cellular component, GO:0005737)
- sodC: located in, ISS
- srpA: located in, ISS
- gox: located in, EXP PMID:16133329

endoplasmic reticulum (cellular component, GO:0005783)
- GLAA: located in, IDA PMID:11277626
- srpA: located in, ISS

endoplasmic reticulum lumen (cellular component, GO:0005788)
- bipA: located in, ISS; located in, NAS PMID:9294262; located in, NAS PMID:9370263

extracellular region (cellular component, GO:0005576)
- pgaD: located in, ISS
- gpdA (Glyceraldehyde-3-phosphate dehydrogenase): located in, IDA PMID:20406453
- chlE: located in, EXP PMID:17630312
- faeB: located in, IDA PMID:11931668
- aglA: located in, ISS
- pepA (Aspergillopepsin-1): located in, ISS
- galA: located in, IDA PMID:12383257
- plyA: located in, IDA PMID:11112543
- XYN6: located in, IDA
- Am2 (Ochratoxinase): located in, EXP PMID:24947135
- P56271: located in, EXP PMID:2207069
- mndA: located in, NAS PMID:10553664
- faeA: located in, IDA PMID:9406381
- gox: located in, EXP PMID:16133329; located in, EXP PMID:28939970; located in, EXP PMID:17787009
- xlnC: located in, ISS
- xlnB: located in, IDA

hyphal tip (cellular component, GO:0001411)
- AnigIFM63604_004628: located in, IMP PMID:21205013

membrane (cellular component, GO:0016020)
- gpdA: located in, IDA PMID:20406453

mitochondrial inner membrane (cellular component, GO:0005743)
- cox5 (Cytochrome c oxidase polypeptide 5, mitochondrial): located in, ISS

nucleus (cellular component, GO:0005634)
- cpcA (Cross-pathway control protein A): located in, IDA PMID:14648200

plasma membrane (cellular component, GO:0005886)
- cexA: located in, EXP PMID:37216016; located in, IC PMID:31062025

Organism: Aspergillus niger
